Organism: Homo sapiens
Source: Enrichr library Rare Diseases AutoRIF Gene Lists
Set type: genes associated with a disease
Resource: https://amp.pharm.mssm.edu/geneshot/

Genes (73):
ABO ABR ACE AGA APOB APOE BAD BCL2L1 BCR BTD C2 C3 C4B C5 C7 CA2 CAD CAPN1 CD14 CGA CHL1 CXCR3 DICER1 DPT DROSHA
EGF F12 F13A1 F13B F5 F8 FGA FGB FGG FH GAA GSR HP IL4 IL6 INS KIT LSR MAG MARCO MARK1 MARK2 MMP9 MMUT MPL
MSC MTHFR PF4 POLI PTH RHOD SERPINE1 SERPINF2 SP1 SPR SRL STAR TAT TF TG TGFB1 TGOLN2 THBS1 TNFSF11 TPO TTPA TYR VWF

Set: Factor XIII deficiency
